Disease: nuclear type mitochondrial complex I deficiency 20
Species: Homo sapiens
Database: Alliance of Genome Resources disease annotations
Description: A nuclear type mitochondrial complex I deficiency characterized by infantile onset of acute metabolic acidosis, hypertrophic cardiomyopathy, and muscle weakness associated with deficiency of mitochondrial complex I activity in muscle, liver, and fibroblasts that has material basis in homozygous or compound heterozygous mutation in the ACAD9 gene on chromosome 3q21.3.
Identifier: DOID:0112072
Synonyms: ACAD9 deficiency; ACAD9-RELATED CONDITION; ACAD9-RELATED DISORDERS; Acyl-CoA dehydrogenase 9 deficiency; deficiency of acyl-CoA dehydrogenase family, member 9; MC1DN20
Parent terms: is a autosomal recessive disease; is a nuclear type mitochondrial complex I deficiency; is a hypertrophic cardiomyopathy; is a Acidoses; is a Muscle Weakness; is a amino acid metabolic disorder
Evidence codes: IAGP association of genotype and phenotype; IEA electronic annotation

Associated genes (1):
- ACAD9 (acyl-CoA dehydrogenase family member 9): implicated via orthology, IEA based on Acad9 (Mmu), Egm (Dme) | implicated, IAGP
